articular cartilage development
Canis lupus familiaris, Gene Ontology annotations

The process whose specific outcome is the progression of articular cartilage over time, from its formation to the mature structure.

Identifier: GO:0061975
Synonyms: articular cartilage of joint development
Parent terms: is a cartilage development
Aspect: biological process
Evidence codes: IBA biological aspect of ancestor; IEA electronic annotation

Genes annotated directly (3):
- EPYC (epiphycan): involved in, IBA; IEA
- OGN (osteoglycin): involved in, IBA; IEA
- OPTC (opticin): involved in, IBA; IEA
